Synaptic term: regulation of recycling endosome localization within postsynapse
Species: Homo sapiens
Database: SynGO expert annotations, shown on human orthologs
Identifier: GO:0099158
Parent terms: under synaptic vesicle recycling via endosome

Genes annotated directly (1):
- GRIPAP1 (GRIP1 associated protein 1): (Cultured neurons, RNAi / shRNA, Confocal) PMID 20098723
